HP_VIREMIA
Homo sapiens, MSigDB 2026.2.Hs, Human Phenotype Ontology

Viremia. The presence of virus in the blood. []

Exact source: HP:0020071

Members (24):
- DEF6 (DEF6 guanine nucleotide exchange factor)
- IKZF3 (IKAROS family zinc finger 3)
- TOM1 (target of myb1 membrane trafficking protein)
- MAGT1 (magnesium transporter 1)
- TPP2 (tripeptidyl peptidase 2)
- IL2RB (interleukin 2 receptor subunit beta)
- TET2 (tet methylcytosine dioxygenase 2)
- IRF4 (interferon regulatory factor 4)
- TRAC (T cell receptor alpha constant)
- ITPR3 (inositol 1,4,5-trisphosphate receptor type 3)
- REL (REL proto-oncogene, NF-kB subunit)
- IL27RA (interleukin 27 receptor subunit alpha)
- CTPS1 (CTP synthase 1)
- PIK3CD (phosphatidylinositol-4,5-bisphosphate 3-kinase catalytic subunit delta)
- STK4 (serine/threonine kinase 4)
- CD27 (CD27 molecule)
- CD28 (CD28 molecule)
- ITK (IL2 inducible T cell kinase)
- PIK3R1 (phosphoinositide-3-kinase regulatory subunit 1)
- FLT3LG (fms related receptor tyrosine kinase 3 ligand)
- TNFRSF9 (TNF receptor superfamily member 9)
- LAT (linker for activation of T cells)
- PRKCD (protein kinase C delta)
- PGM3 (phosphoglucomutase 3)
